microRNA set: positive regulation of mitotic cell cycle phase transition (GO:1901992)
Species: Homo sapiens
Database: miEAA, GO Annotations indirect mature

microRNAs (80):
- hsa-let-7b-5p
- hsa-miR-103a-3p
- hsa-miR-10a-5p
- hsa-miR-1225-3p
- hsa-miR-1233-3p
- hsa-miR-1265
- hsa-miR-1266-3p
- hsa-miR-130a-3p
- hsa-miR-130b-3p
- hsa-miR-15a-5p
- hsa-miR-15b-5p
- hsa-miR-16-5p
- hsa-miR-18a-3p
- hsa-miR-192-5p
- hsa-miR-195-5p
- hsa-miR-203a-3p
- hsa-miR-218-5p
- hsa-miR-301a-3p
- hsa-miR-301b-3p
- hsa-miR-302a-3p
- hsa-miR-302b-3p
- hsa-miR-302c-3p
- hsa-miR-302d-3p
- hsa-miR-302e
- hsa-miR-3120-3p
- hsa-miR-3177-5p
- hsa-miR-32-5p
- hsa-miR-339-5p
- hsa-miR-3529-5p
- hsa-miR-3613-5p
- hsa-miR-3666
- hsa-miR-372-3p
- hsa-miR-373-3p
- hsa-miR-379-5p
- hsa-miR-424-5p
- hsa-miR-4295
- hsa-miR-4311
- hsa-miR-4451
- hsa-miR-4477a
- hsa-miR-4496
- hsa-miR-4514
- hsa-miR-4524a-5p
- hsa-miR-4524b-5p
- hsa-miR-4536-5p
- hsa-miR-454-3p
- hsa-miR-4635
- hsa-miR-4645-5p
- hsa-miR-4650-3p
- hsa-miR-4668-3p
- hsa-miR-4668-5p
- hsa-miR-4673
- hsa-miR-4692
- hsa-miR-4705
- hsa-miR-4764-5p
- hsa-miR-497-5p
- hsa-miR-503-5p
- hsa-miR-511-3p
- hsa-miR-5191
- hsa-miR-5197-3p
- hsa-miR-519a-3p
- hsa-miR-519b-3p
- hsa-miR-519c-3p
- hsa-miR-520a-3p
- hsa-miR-520b-3p
- hsa-miR-520c-3p
- hsa-miR-520d-3p
- hsa-miR-520e-3p
- hsa-miR-545-3p
- hsa-miR-591
- hsa-miR-646
- hsa-miR-670-5p
- hsa-miR-6734-3p
- hsa-miR-6807-5p
- hsa-miR-6808-5p
- hsa-miR-6838-5p
- hsa-miR-6893-5p
- hsa-miR-92a-3p
- hsa-miR-92b-3p
- hsa-miR-940
- hsa-miR-99a-5p
